Transcription factor: OLIG1 (oligodendrocyte transcription factor 1)
Species: Homo sapiens
Database: ChEA3 tissue library, adipose
Content: genes co-expressed with the factor in samples of this tissue

Co-expressed genes (300):
SERPINA1, GAPT, JAML, CMTM2, CD300LF, NFE2, CSF3R, MNDA, CXCR1, SELPLG, NCF1B, MYO1F, CFP, WAS, CXCR2, FRAT2, VNN2, S100A8, C19orf38, HAL, CCR2, FPR1, LST1, SELL, HCK,
LILRA1, PROK2, ALOX5, GLT1D1, ARHGAP9, CEACAM4, EVI2B, TSPAN16, RGS18, GPSM3, SIGLEC5, CLEC12B, CLEC7A, LYN, RP11-704M14.2, CCR3, CSF2RBP1, HSH2D, APOBEC3A, CD37, APOBR, FCN1, TMEM71, VSTM1, P2RY13,
FUT7, NCF1C, CORO1A, TAGAP, CLEC1B, MS4A3, DOK3, C11orf21, NAPSB, ATG16L2, S100Z, ADGRE3, AC079325.6, CSF2RB, SNX20, LPAR2, CASP5, NCF2, NFAM1, KRT23, ADAM8, TIGD3, CXCR2P1, NCF4, FCGR3B,
CD300E, LTB, CASP1, BIN2, RP11-321E2.5, DEF6, NCF1, HSPE1P18, PRKCB, LILRB2, RASSF5, LAT2, PSTPIP1, RASGRP4, ICAM3, DPEP2, LILRB3, CLEC17A, FCRL3, PTPRC, MXD1, PTAFR, S100A9, ARHGAP30, ACRBP,
LIMD2, HCLS1, LRRC25, HSPA6, CMTM5, RGS14, DENND1C, LILRA2, FYB1, PADI2, GCA, FMNL1, HRH2, SEMA4D, PIK3CD, CLEC4E, ARRB2, PLCB2, RASSF2, ITGAL, ARHGAP25, SH2D1B, CX3CR1, PF4, CABP5,
MAP3K7CL, SMAP2, TIPE2, CNBD1, TNFRSF10C, ADGRG3, LYZ, MS4A1, TMC8, CYTH4, ASGR2, RP11-240E2.2, TLR8, CLEC4A, FGR, RIPOR2, SORL1, GPR27, DPEP3, NLRP9P1, ERMN, H3-3A, CXCR4, TSPAN32, ZDHHC18,
AQP9, REM2, ANKRD34B, LY6G6F, ALOX5AP, PARVG, CD53, TUBB1, SIGLEC10, HVCN1, LITAF, JAK3, IL2RG, NME8, OSCAR, CD48, CTB-133G6.1, GATA1, HBA2, EVI2A, AOAH, LIPN, NOD2, LCP2, HBB,
PRAM1, TCL1A, FGL2, CYTIP, ARHGDIB, PRF1, PHOSPHO1, S100A12, LILRB1, ITGB7, PGLYRP1, CCDC88B, ZAP70, AQP10, RASGRP2, RNASET2, CD79B, TRGC2, KLRF1, ADGRE1, IRAG2, RAC2, CD79A, P2RY10, CLEC4D,
PTPN6, AIF1, GMFG, RNF175, FOLR3, TTC24, FBXO7, EOMES, ITGAX, CD19, FCRL1, NCR3, TRGC1, PILRA, FRAT1, RASAL3, RP11-44F14.4, ENKUR, IKZF1, CTD-3187F8.15, TRDV2, UPK3A, MMP25, FAM78A, PADI4,
LGALS2, NUP210, PLAC8, KLRB1, GNLY, RCSD1, PIK3R5, IL18RAP, TRBJ2-7, GIMAP2, SLAMF6, BTLA, MYO1G, IL6R, CD244, RGS2, DAZAP2, GLULP5, AP1S2, SASH3, FAM30B, BTK, TRBC2, TRAV1-2, CTSW,
CD22, SIRPB1, CD247, TRAF3IP3, LILRA3, ARHGAP27, SLC4A10, IFIT1B, MTCO3P5, CD5, SIT1, HSD17B11, CYBB, TRBC1, RNF149, LCK, CD33, SLC25A37, KIF21B, ARRDC5, HK3, GZMB, ATP2A3, IL2RB, TBX21,
PLXNC1, LY75, IPCEF1, HMGB3P32, VAV1, TRBV7-2, INPP5D, CDA, DAPP1, CASP8, ARMH2, CD300A, CASP1P2, TRAV17, TRAV8-6, TLR2, GZMK, FAM30C, MSL3, ABTB1, CTSS, AC018755.18, TRAV8-3, TRAV4, NKG7
